Organism: Homo sapiens
Source: Enrichr library BioPlex 2017
Set type: proteins that physically interact with the named protein or belong to its complex
Resource: http://bioplex.hms.harvard.edu/

Genes (111):
TNFRSF1A, BTBD6, SYCE3, WSB2, NICN1, SLC45A2, VPS36, PDGFRB, PFDN4, RHEB, FAF2, RNF11, RSPH14, PRPS1, SLC51A, CALCOCO2, TPTE2, CUTA, FADS3, GPR21, SKP2, DFFB, PANK2, CRYBA4, RNF19B,
EPN3, FBXL21P, UBL7, HAO2, TNFAIP3, UXT, VWA2, FUZ, SWSAP1, TGM5, GLT1D1, TRIM11, UBE2D2, FBXO6, EIF2B2, PKD1L1-AS1, RUSF1, TRAPPC13, CPA6, USP25, COPS7B, TRAF1, MINDY3, TNFRSF10A, CCNQ,
DNAJB2, GRTP1, DHX57, APOL2, CDH19, RASL10B, CAV3, TMCO6, FNTB, YAF2, LIMK2, ENSA, CYP7B1, LGALS13, CSNK1G3, WDR83, AKAP13, CNPPD1, IL36RN, APBB3, NR2C2, PPTC7, PRKACG, FANCG, INPP5K,
EID1, UBAC1, LTBR, FAM8A1, VWA5A, ATP6V0D1, SLC13A2, IL20RA, KCNS3, ARPC5, PPARD, RAPGEF5, LITAF, FBXL16, SPINK7, MAGOH, INTU, SPANXA1, COMMD8, CIB4, USP48, MIGA2, IKBKG, MYO1D, CFAP47,
RIDA, RNF126, ASB9, AKT2, AP2S1, PRMT2, ZFAND2B, SLC17A2, RAB30, NR1I3, UBE2E3

Gene list: UBB
